Set: 19047173-tableS2
Species: Homo sapiens
Database: Harmonizome dataset GeneSigDB Published Gene Signatures
Study: PMID:19047173
Link: http://genesigdb.org/genesigdb/signaturedetail.jsp?signatureId=19047173-tableS2
Set type: PubMedID
Association: gene-PubMedID associations by PubMedID of publication reporting gene signature
Measurement: association by data aggregation

Genes (62):
- ALDH4A1 (aldehyde dehydrogenase 4 family member A1)
- AP2A2 (adaptor related protein complex 2 subunit alpha 2)
- BAIAP2 (BAR/IMD domain containing adaptor protein 2)
- BDKRB1 (bradykinin receptor B1)
- BTG2 (BTG anti-proliferation factor 2)
- CDC14B (cell division cycle 14B)
- CDH11 (cadherin 11)
- CEP170B (centrosomal protein 170B)
- CIAPIN1 (cytokine induced apoptosis inhibitor 1)
- COL15A1 (collagen type XV alpha 1 chain)
- CYREN (cell cycle regulator of NHEJ)
- DBI (diazepam binding inhibitor, acyl-CoA binding protein)
- DBP (D-box binding PAR bZIP transcription factor)
- DCXR (dicarbonyl and L-xylulose reductase)
- DST (dystonin)
- DZIP1 (DAZ interacting zinc finger protein 1)
- EIF3B (eukaryotic translation initiation factor 3 subunit B)
- ENTREP1 (endosomal transmembrane epsin interactor 1)
- FAAP100 (FA core complex associated protein 100)
- FBXO11 (F-box protein 11)
- FMO1 (flavin containing dimethylaniline monoxygenase 1)
- FN1 (fibronectin 1)
- FRAT2 (FRAT regulator of Wnt signaling pathway 2)
- GADD45G (growth arrest and DNA damage inducible gamma)
- GPR34 (G protein-coupled receptor 34)
- GSTT1 (glutathione S-transferase theta 1)
- HDDC2 (HD domain containing 2)
- HGD (homogentisate 1,2-dioxygenase)
- ID2 (inhibitor of DNA binding 2)
- ITGB5 (integrin subunit beta 5)
- JUND (JunD proto-oncogene, AP-1 transcription factor subunit)
- KAT8 (lysine acetyltransferase 8)
- LILRA6 (leukocyte immunoglobulin like receptor A6)
- LTB4R (leukotriene B4 receptor)
- MCL1 (MCL1 apoptosis regulator, BCL2 family member)
- NMT2 (N-myristoyltransferase 2)
- NR4A3 (nuclear receptor subfamily 4 group A member 3)
- PARP2 (poly(ADP-ribose) polymerase 2)
- PECAM1 (platelet and endothelial cell adhesion molecule 1)
- PPP1R12A (protein phosphatase 1 regulatory subunit 12A)
- PRKAR2B (protein kinase cAMP-dependent type II regulatory subunit beta)
- PRPF19 (pre-mRNA processing factor 19)
- RAB27A (RAB27A, member RAS oncogene family)
- RABGAP1L (RAB GTPase activating protein 1 like)
- REPS2 (RALBP1 associated Eps domain containing 2)
- RNF41 (ring finger protein 41)
- RPL39L (ribosomal protein L39 like)
- RPLP2 (ribosomal protein lateral stalk subunit P2)
- RPS14 (ribosomal protein S14)
- SDC2 (syndecan 2)
- SGSH (N-sulfoglucosamine sulfohydrolase)
- SLC4A1AP (solute carrier family 4 member 1 adaptor protein)
- SNORD68 (small nucleolar RNA, C/D box 68)
- SOD2 (superoxide dismutase 2)
- SPCS3 (signal peptidase complex subunit 3)
- TBC1D31 (TBC1 domain family member 31)
- TOMM7 (translocase of outer mitochondrial membrane 7)
- TOP3A (DNA topoisomerase III alpha)
- TRAPPC13 (trafficking protein particle complex subunit 13)
- TRIM33 (tripartite motif containing 33)
- UGT8 (UDP glycosyltransferase 8)
- USPL1 (ubiquitin specific peptidase like 1)
